Organism: Homo sapiens
Source: miEAA, miRPathDB GO Biological process mature

microRNAs (2):
- hsa-miR-5681a
- hsa-miR-19a-3p

microRNA set: negative regulation of exosomal secretion
